Organism: Homo sapiens
Source: miEAA, NPInter mature

microRNAs (2):
- hsa-miR-455-3p
- hsa-miR-22-3p

microRNA set: OTUD7A
